GO term: heterocyclic compound binding
Species: Macaca mulatta
Database: Gene Ontology annotations
Description: Binding to heterocyclic compound.
Identifier: GO:1901363
Parent terms: is a small molecule binding
Child terms with annotated genes: nucleotide binding (1770); nucleoside binding (6); nucleobase binding (2); folic acid binding (6); vitamin E binding (2); biotin binding (2); cocaine binding (1); thiamine binding (1); thiamine pyrophosphate binding (9); L-ascorbic acid binding (17); cobalamin binding (7); serotonin binding (10); vitamin B6 binding (53); ADP-D-ribose binding (2); coenzyme A binding (1); acyl-CoA binding (19); leptomycin B binding (1); riboflavin binding (1); enterobactin binding (2)
Aspect: molecular function
Further genes annotated only to more specific terms: 1894
Evidence codes: IEA electronic annotation

Genes annotated directly: enables, IEA (4):
- APRT (adenine phosphoribosyltransferase)
- NME1 (NME/NM23 nucleoside diphosphate kinase 1)
- NME2 (NME/NM23 nucleoside diphosphate kinase 2)
- PDE4D (phosphodiesterase 4D)
